Organism: Schizosaccharomyces pombe
Source: PomBase single-locus phenotype annotations

Genes whose perturbation gives this phenotype (1):
- maf1 (RNA polymerase III-inhibiting protein Maf1): maf1delta (deletion, gel electrophoresis) PMID:36794724

Phenotype: increased tRNA level during cellular response to phosphate starvation
A cell phenotype in which the amount of tRNA measured in a cell  is increased from normal when the cell is in the vegetative growth phase of the life cycle  during phosphate starvation.
Identifier: FYPO:0008102
Parent terms: is a altered tRNA or precursor level during vegetative growth
